# negative regulation of cell differentiation involved in embryonic placenta development (GO:0060806)

Organism: Mus musculus
Source: miEAA, GO Annotations indirect mature

microRNAs (3):
mmu-miR-30a-5p, mmu-miR-125b-5p, mmu-miR-30c-5p
